Organism: Rattus norvegicus
Source: Gene Ontology annotations
Aspect: biological process
Evidence codes: IBA biological aspect of ancestor; IEA electronic annotation; ISO sequence orthology; ISS sequence or structural similarity

Genes annotated directly (5):
- Mir146a (microRNA 146a): acts upstream of, ISO
- Nr1h2 (nuclear receptor subfamily 1, group H, member 2): involved in, IEA; ISO
- Ppara (peroxisome proliferator activated receptor alpha): involved in, IEA; ISO
- Ttc39b (tetratricopeptide repeat domain 39B): involved in, ISS; IBA; ISO
- Ttc39d (tetratricopeptide repeat domain 39D): involved in, IBA

Genes annotated directly: involved in, ISO (4):
- Ces1d (carboxylesterase 1D)
- Nr1h3 (nuclear receptor subfamily 1, group H, member 3)
- Pparg (peroxisome proliferator-activated receptor gamma)
- Trem2 (triggering receptor expressed on myeloid cells 2)

GO term: negative regulation of cholesterol storage
Any process that decreases the rate or extent of cholesterol storage. Cholesterol storage is the accumulation and maintenance in cells or tissues of cholesterol, cholest-5-en-3 beta-ol, the principal sterol of vertebrates and the precursor of many steroids, including bile acids and steroid hormones.
Identifier: GO:0010887
Parent terms: is a regulation of cholesterol storage; is a negative regulation of lipid storage
Regulates: negatively regulates cholesterol storage
